Relations of Homo sapiens MED20 in curated interaction databases, through Pathway Commons

MED20 interacts with ACAD11 (BioGRID) [PMID 24981860]; ACAT2 (IntAct/BioGRID) [PMID 25281560]; AFG3L2 (IntAct/BioGRID) [PMID 25281560]; AKR1B1 (IntAct/BioGRID) [PMID 25281560]; ALB (IntAct/BioGRID) [PMID 25281560]; ANKS1A (BioGRID) [PMID 32296183]; APOA2 (BioGRID) [PMID 24981860]; AR (BioGRID) [PMID 33640491]; ARF4 (IntAct/BioGRID) [PMID 25281560]; ARF5 (IntAct/BioGRID) [PMID 25281560]; ATF7 (BioGRID) [PMID 34233190]; ATG16L1 (BioGRID) [PMID 30196744]; ATP5F1C (IntAct/BioGRID) [PMID 25281560]; ATP5IF1 (IntAct/BioGRID) [PMID 25281560]; ATP5PB (IntAct/BioGRID) [PMID 25281560]; ATP6V1E1 (IntAct/BioGRID) [PMID 25281560]; ATP6V1H (IntAct/BioGRID) [PMID 25281560]; BAG6 (IntAct/BioGRID) [PMID 25281560]; BIRC5 (IntAct/BioGRID) [PMID 28514442, 33961781]; BRD4 (BioGRID) [PMID 30554943, 32416067]; C3 (IntAct/BioGRID) [PMID 25281560]; CASP3 (BioGRID) [PMID 33961781]; CBX4 (HPRD) [PMID 15175163]; CCNC (IntAct/DIP/BioGRID/HPRD) [PMID 15175163, 17132730, 17404243, 24981860, 26186194, 28514442 and 2 more]; CCNH (IntAct) [PMID 33707221].
MED20 interacts with CD300C (IntAct/BioGRID) [PMID 21988832]; CDK11B (HPRD) [PMID 15175163]; CDK19 (IntAct/BioGRID) [PMID 15175163, 23602568, 24981860, 26186194, 28514442, 32707033 and 1 more]; CDK7 (IntAct) [PMID 33707221]; CDK8 (IntAct/BioGRID/HPRD) [PMID 10882111, 11867769, 15175163, 23602568, 24981860, 26186194 and 5 more]; CEBPB (BioGRID) [PMID 34233190]; CEBPD (BioGRID) [PMID 34233190]; CIMAP1A (BioGRID) [PMID 33961781]; CKAP2 (IntAct/BioGRID) [PMID 25281560]; CNP (IntAct/BioGRID) [PMID 25281560]; CORO1C (IntAct/BioGRID) [PMID 25281560]; CP (IntAct/BioGRID) [PMID 25281560]; CPSF7 (IntAct/BioGRID) [PMID 25281560]; CSNK2A2 (IntAct/BioGRID) [PMID 25281560]; CYB5R2 (IntAct/BioGRID) [PMID 32296183]; CYCS (IntAct/BioGRID) [PMID 25281560]; DDX39A (BioGRID) [PMID 32393512]; DNAJB1 (IntAct/BioGRID) [PMID 25281560]; ECH1 (IntAct/BioGRID) [PMID 25281560]; ELAVL1 (BioGRID) [PMID 19322201]; EP300 (BioGRID) [PMID 35831314]; EPAS1 (BioGRID) [PMID 23275444]; ERCC2 (IntAct) [PMID 33707221]; ERCC3 (IntAct) [PMID 33707221]; ERP27 (IntAct/BioGRID) [PMID 32296183].
MED20 interacts with ESR1 (IntAct/BioGRID) [PMID 11867769, 31527615]; ESR2 (BioGRID) [PMID 11867769, 29509190]; EXOSC8 (IntAct/BioGRID) [PMID 25281560]; FAM50A (IntAct/BioGRID) [PMID 25281560]; FBXL19 (BioGRID) [PMID 33961781]; FBXW7 (BioGRID) [PMID 23322298]; FKBP1A (IntAct/BioGRID) [PMID 25281560]; FLII (IntAct/BioGRID) [PMID 25281560]; GABPB1 (IntAct/BioGRID) [PMID 32296183]; GATA1 (IntAct/DIP) [PMID 17132730]; GATD3 (IntAct/BioGRID) [PMID 25281560]; GDF9 (IntAct/BioGRID) [PMID 28514442]; GNG12 (IntAct/BioGRID) [PMID 25281560]; GNPDA1 (IntAct/BioGRID) [PMID 25281560]; GRK2 (BioGRID) [PMID 35831314]; GSTO1 (IntAct/BioGRID) [PMID 25281560]; GTF2A1 (IntAct) [PMID 33707221]; GTF2A2 (IntAct) [PMID 33707221]; GTF2B (IntAct) [PMID 33707221]; GTF2E1 (IntAct) [PMID 33707221]; GTF2E2 (IntAct) [PMID 33707221]; GTF2F1 (IntAct/BioGRID) [PMID 25281560, 33707221]; GTF2F2 (IntAct) [PMID 33707221]; GTF2H1 (IntAct) [PMID 33707221]; GTF2H2 (IntAct) [PMID 33707221].
MED20 interacts with GTF2H3 (IntAct) [PMID 33707221]; GTF2H4 (IntAct) [PMID 33707221]; GTF2H5 (IntAct) [PMID 33707221]; GTPBP4 (BioGRID) [PMID 26344197]; HNF4A (BIND) [PMID 14988562]; HUWE1 (IntAct/BioGRID) [PMID 25281560]; IGF2BP3 (IntAct/BioGRID) [PMID 25281560]; KCMF1 (IntAct/BioGRID) [PMID 25281560]; KLF5 (BioGRID) [PMID 34233190]; LMO2 (IntAct/BioGRID) [PMID 28514442, 33961781]; LRRC47 (IntAct/BioGRID) [PMID 25281560]; MANF (IntAct/BioGRID) [PMID 25281560]; MARK4 (IntAct/BioGRID) [PMID 32296183]; MAX (BIND) [PMID 12808131]; MDH1 (IntAct/BioGRID) [PMID 25281560]; MED1 (IntAct/DIP/BioGRID/HPRD) [PMID 15175163, 15989967, 17132730, 20133760, 24882805, 24981860 and 5 more]; MED10 (IntAct/DIP/BioGRID) [PMID 10882111, 14576168, 15175163, 15989967, 17404243, 24882805 and 6 more]; MED11 (IntAct/BioGRID/HPRD) [PMID 15175163, 24882805, 24981860, 25281560, 26344197, 33707221 and 2 more]; MED12 (IntAct/DIP/BioGRID/HPRD) [PMID 15175163, 17404243, 20133760, 24981860, 25281560, 26496610 and 3 more]; MED12L (BioGRID) [PMID 24981860, 33961781]; MED13 (IntAct/BioGRID/HPRD) [PMID 15175163, 24981860, 29568061, 33961781]; MED13L (IntAct/BioGRID) [PMID 15175163, 24981860, 33961781]; MED14 (IntAct/BioGRID/HPRD) [PMID 15175163, 24882805, 24981860, 25281560, 26344197, 33707221 and 2 more]; MED15 (IntAct/BioGRID/HPRD) [PMID 15175163, 24882805, 24981860, 25281560, 26344197, 33707221 and 1 more]; MED16 (IntAct/BioGRID/HPRD) [PMID 15175163, 24882805, 24981860, 25281560, 33707221, 33961781 and 1 more].
MED20 interacts with MED17 (IntAct/DIP/BioGRID/HPRD) [PMID 15175163, 17404243, 24882805, 24981860, 25281560, 26344197 and 3 more]; MED18 (BIND/IntAct/BioGRID/HPRD) [PMID 12584197, 15175163, 15989967, 20133760, 24882805, 24981860 and 9 more]; MED19 (IntAct/DIP/BioGRID/HPRD) [PMID 14576168, 15175163, 17132730, 21729782, 24882805, 24981860 and 7 more]; MED21 (IntAct/DIP/BioGRID/HPRD) [PMID 15175163, 17132730, 24882805, 24981860, 25281560, 28514442 and 3 more]; MED22 (IntAct/BioGRID/HPRD) [PMID 15175163, 24882805, 24981860, 25281560, 26344197, 33707221 and 2 more]; MED23 (IntAct/BioGRID/HPRD) [PMID 15175163, 24882805, 25281560, 33707221, 33961781, 35271311]; MED24 (IntAct/DIP/BioGRID/HPRD) [PMID 15175163, 17404243, 24882805, 24981860, 25281560, 26344197 and 3 more]; MED25 (IntAct/BioGRID/HPRD) [PMID 15175163, 24882805, 33707221, 33961781]; MED26 (IntAct/DIP/BioGRID/HPRD) [PMID 15175163, 17404243, 21729782, 24882805, 24981860, 33961781]; MED27 (IntAct/BioGRID) [PMID 15175163, 24882805, 24981860, 25281560, 26344197, 33707221 and 2 more]; MED28 (IntAct/BioGRID/HPRD) [PMID 15175163, 15989967, 20133760, 24882805, 24981860, 25281560 and 3 more]; MED29 (BIND/IntAct/BioGRID/HPRD) [PMID 14576168, 15175163, 15989967, 24882805, 24981860, 25281560 and 4 more]; MED30 (IntAct/BioGRID/HPRD) [PMID 15175163, 15989967, 24882805, 24981860, 25281560, 33707221 and 2 more]; MED31 (IntAct/BioGRID/HPRD) [PMID 15175163, 24882805, 24981860, 33707221, 33961781, 35271311]; MED4 (IntAct/BioGRID/HPRD) [PMID 15175163, 24882805, 24981860, 25281560, 26344197, 33707221 and 2 more]; MED6 (IntAct/BioGRID/HPRD) [PMID 15175163, 24882805, 24981860, 25281560, 26344197, 33707221 and 2 more]; MED7 (IntAct/BioGRID/HPRD) [PMID 15175163, 24882805, 24981860, 26186194, 28514442, 33707221 and 2 more]; MED8 (IntAct/BioGRID/HPRD) [PMID 12584197, 15175163, 24882805, 24981860, 25281560, 26344197 and 3 more]; MED9 (IntAct/BioGRID/HPRD) [PMID 14638676, 15175163, 24882805, 24981860, 27684187, 33707221 and 2 more]; MNAT1 (IntAct) [PMID 33707221]; MOB2 (BioGRID) [PMID 37536630]; MYC (BIND) [PMID 12808131]; MYH14 (IntAct/BioGRID) [PMID 25281560]; MYZAP (BioGRID) [PMID 24981860]; NCAPG (IntAct/BioGRID) [PMID 25281560].
MED20 interacts with NCBP1 (IntAct/BioGRID) [PMID 25281560]; NPEPPS (IntAct/BioGRID) [PMID 25281560]; NR3C1 (BioGRID) [PMID 34233190]; NUDCD1 (IntAct) [PMID 29021621]; PCBP1 (BioGRID) [PMID 27684187]; PDCD6 (IntAct/BioGRID) [PMID 25281560]; PDIA6 (IntAct/BioGRID) [PMID 25281560]; PGLS (BioGRID) [PMID 35831314]; PHB1 (IntAct/BioGRID) [PMID 25281560]; PHB2 (IntAct/BioGRID) [PMID 25281560]; PI4KA (IntAct/BioGRID) [PMID 25281560]; PIH1D2 (IntAct/BioGRID) [PMID 32296183]; POLR1B (IntAct/BioGRID) [PMID 21988832]; POLR2A (IntAct/BioGRID) [PMID 24981860, 25281560, 33707221, 35271311]; POLR2B (IntAct/BioGRID) [PMID 24981860, 33707221]; POLR2C (IntAct/BioGRID) [PMID 24981860, 33707221]; POLR2D (IntAct/BioGRID) [PMID 24981860, 33707221]; POLR2E (IntAct/BioGRID) [PMID 24981860, 33707221]; POLR2F (IntAct/BioGRID) [PMID 24981860, 33707221]; POLR2G (IntAct/BioGRID) [PMID 24981860, 33707221]; POLR2H (IntAct/BioGRID) [PMID 24981860, 33707221]; POLR2I (IntAct/BioGRID) [PMID 24981860, 33707221]; POLR2J (IntAct/BioGRID) [PMID 24981860, 33707221]; POLR2K (IntAct/BioGRID) [PMID 24981860, 33707221]; POLR2L (IntAct/BioGRID) [PMID 24981860, 33707221].
MED20 interacts with POLR2M (IntAct/BioGRID) [PMID 24981860]; PPA1 (IntAct/BioGRID) [PMID 25281560]; PPARGC1A (BioGRID) [PMID 14636573]; PSMD10 (IntAct/BioGRID) [PMID 25281560]; PSORS1C2 (IntAct/BioGRID) [PMID 32296183]; QPCT (IntAct/BioGRID) [PMID 25281560]; RAB10 (IntAct/BioGRID) [PMID 25281560]; RAD23A (IntAct/BioGRID) [PMID 25281560]; RAD23B (IntAct/BioGRID) [PMID 25281560]; RAF1 (IntAct/BioGRID) [PMID 36244648, 37045861]; RECQL (IntAct/BioGRID) [PMID 25281560]; RECQL5 (BioGRID) [PMID 24981860]; RHOA (IntAct/BioGRID) [PMID 25281560]; RIOK1 (IntAct/BioGRID) [PMID 25281560]; RPAP2 (BioGRID) [PMID 24981860]; RPRD2 (BioGRID) [PMID 24981860]; RPS10 (IntAct/BioGRID) [PMID 25281560]; RRP1 (IntAct/BioGRID) [PMID 25281560]; RSRC2 (IntAct/BioGRID) [PMID 25281560]; SCAF4 (BioGRID) [PMID 24981860]; SCP2 (IntAct/BioGRID) [PMID 25281560]; SERPINH1 (IntAct/BioGRID) [PMID 25281560]; SLTM (IntAct/BioGRID) [PMID 25281560]; SMAD1 (BioGRID) [PMID 27703004]; SMAD2 (BioGRID) [PMID 27703004].
MED20 interacts with SNRPG (IntAct/BioGRID) [PMID 25281560]; SPART (IntAct/BioGRID) [PMID 25281560]; SPTAN1 (IntAct/BioGRID) [PMID 25281560]; SRCAP (IntAct) [PMID 32296183]; SRSF5 (IntAct/BioGRID) [PMID 25281560]; SUGT1 (IntAct/BioGRID) [PMID 25281560]; SUMO4 (IntAct/BioGRID) [PMID 25281560]; TACC2 (HPRD) [PMID 15175163]; TADA2A (BioGRID) [PMID 20508642]; TAF1 (BIND) [PMID 12808131]; TBP (IntAct) [PMID 33707221]; TCEA1 (IntAct/BioGRID) [PMID 25281560]; TCL1B (IntAct/BioGRID) [PMID 26186194, 28514442, 33961781]; THOC2 (IntAct/BioGRID) [PMID 25281560]; THRAP3 (BioGRID) [PMID 35831314]; TKT (IntAct/BioGRID) [PMID 28514442]; TMED2 (IntAct/BioGRID) [PMID 25281560]; TP53BP1 (IntAct/BioGRID) [PMID 29656893]; TPD52L2 (IntAct/BioGRID) [PMID 25281560]; TPI1 (IntAct/BioGRID) [PMID 25281560]; TRA2B (IntAct/BioGRID) [PMID 25281560]; TRAPPC5 (IntAct/BioGRID) [PMID 25281560]; TRIM25 (IntAct/BioGRID) [PMID 25281560]; TRIM69 (IntAct/BioGRID) [PMID 32296183]; UBB (IntAct/BioGRID) [PMID 25281560, 33961781].
MED20 interacts with UCK2 (BioGRID) [PMID 33961781]; VDAC1 (IntAct/BioGRID) [PMID 25281560]; WASF1 (IntAct/BioGRID) [PMID 25281560]; YY1 (IntAct/BioGRID) [PMID 32296183]; ZC3H13 (BioGRID) [PMID 20133760].
MED20 is in a complex with CCNC (CORUM) [PMID 10882111, 11867769, 15175163]; CDK19 (CORUM) [PMID 15175163]; CDK8 (CORUM) [PMID 10882111, 11867769, 15175163]; EP300 (CORUM) [PMID 11867769]; ESR1 (CORUM) [PMID 11867769]; ESR2 (CORUM) [PMID 11867769]; MED1 (IntAct/CORUM) [PMID 10882111, 11867769, 14576168, 14681455, 15175163, 35725906]; MED10 (IntAct/CORUM) [PMID 10882111, 11867769, 14576168, 14681455, 15175163, 35725906]; MED11 (IntAct/CORUM) [PMID 14576168, 14681455, 15175163, 35725906]; MED12 (CORUM) [PMID 10882111, 11867769, 15175163]; MED13 (CORUM) [PMID 10882111, 11867769, 14576168, 15175163]; MED13L (CORUM) [PMID 14576168, 15175163]; MED14 (IntAct/CORUM) [PMID 10882111, 11867769, 14576168, 14681455, 15175163, 35725906]; MED15 (IntAct/CORUM) [PMID 14576168, 14681455, 15175163, 35725906]; MED16 (IntAct/CORUM) [PMID 10882111, 11867769, 14576168, 14681455, 15175163, 35725906]; MED17 (IntAct/CORUM) [PMID 10882111, 11867769, 14576168, 14681455, 15175163, 35725906]; MED18 (IntAct/CORUM) [PMID 14576168, 14681455, 15175163, 35725906]; MED19 (IntAct/CORUM) [PMID 14576168, 14681455, 15175163, 35725906]; MED21 (IntAct/CORUM) [PMID 10882111, 11867769, 14576168, 14681455, 15175163, 35725906]; MED22 (IntAct/CORUM) [PMID 14576168, 14681455, 15175163, 35725906]; MED23 (IntAct/CORUM) [PMID 11867769, 14576168, 14681455, 15175163, 35725906]; MED24 (IntAct/CORUM) [PMID 10882111, 11867769, 14576168, 14681455, 15175163, 35725906]; MED25 (IntAct/CORUM) [PMID 14576168, 14681455, 15175163, 35725906]; MED26 (IntAct/CORUM) [PMID 14576168, 14681455, 15175163, 35725906]; MED27 (IntAct/CORUM) [PMID 10882111, 14576168, 14681455, 15175163, 35725906].
MED20 is in a complex with MED28 (IntAct/CORUM) [PMID 14681455, 15175163, 35725906]; MED29 (IntAct/CORUM) [PMID 14576168, 14681455, 15175163, 35725906]; MED30 (IntAct/CORUM) [PMID 14576168, 14681455, 15175163, 35725906]; MED31 (IntAct/CORUM) [PMID 10882111, 14576168, 14681455, 15175163, 35725906]; MED4 (IntAct/CORUM) [PMID 14576168, 14681455, 15175163, 35725906]; MED6 (IntAct/CORUM) [PMID 10882111, 11867769, 14576168, 14681455, 15175163, 35725906]; MED7 (IntAct/CORUM) [PMID 10882111, 11867769, 14576168, 14681455, 15175163, 35725906]; MED8 (IntAct/CORUM) [PMID 14576168, 14681455, 15175163, 35725906]; MED9 (IntAct/CORUM) [PMID 14681455, 15175163, 35725906]; NCOA1 (CORUM) [PMID 11867769]; OPA1 (CORUM) [PMID 14576168]; THRAP3 (CORUM) [PMID 10882111].